Set: meg01
Species: Homo sapiens
Database: Harmonizome dataset GeneRIF Biological Term Annotations
Set type: biological term
Association: gene-biological term associations from literature-supported statements describing functions of genes
Measurement: association by literature curation

Genes (10):
- ATP2B4 (ATPase plasma membrane Ca2+ transporting 4)
- BDNF (brain derived neurotrophic factor)
- IL1B (interleukin 1 beta)
- IL6ST (interleukin 6 cytokine family signal transducer)
- MIR15A (microRNA 15a)
- MIR16-1 (microRNA 16-1)
- MYC (MYC proto-oncogene, bHLH transcription factor)
- P2RX1 (purinergic receptor P2X 1)
- SP1 (Sp1 transcription factor)
- SP3 (Sp3 transcription factor)
